hereditary spastic paraplegia 30
Drosophila melanogaster, Alliance of Genome Resources disease annotations

A hereditary spastic paraplegia that has material basis in mutation in the KIF1A gene on chromosome 2q37.

Identifier: DOID:0110781
Synonyms: autosomal spastic paraplegia type 30; SPG30
Parent terms: is a autosomal genetic disease; is a hereditary spastic paraplegia
Child terms with annotated genes: hereditary spastic paraplegia 30B (1); hereditary spastic paraplegia 30A (1)
Evidence codes: IEA electronic annotation

Associated genes (1):
- unc-104 (uncoordinated-104): implicated via orthology, IEA based on KIF1A (Hsa), Kif1a (Mmu)
